Organism: Homo sapiens
Source: DisGeNET, all sources
Class: Disease or Syndrome

Score 0.3 or more (7):
PPARG, AKT2, CAV1, LIPE, LMNA, PLIN1, CIDEC

Score 0.1 to 0.3 (3):
ZMPSTE24, BSCL2, HNRNPUL2-BSCL2

Disease: Familial Partial Lipodystrophy, Type 3
UMLS: C1720861
